Allochrocebus solatus: curated Gene Ontology annotations
Source: UniProt-GOA
Evidence codes: ISS sequence or structural similarity

C-C chemokine receptor activity (molecular function, GO:0016493)
- CCR5 (C-C chemokine receptor type 5): enables, ISS

external side of plasma membrane (cellular component, GO:0009897)
- CCR5: located in, ISS

plasma membrane (cellular component, GO:0005886)
- CCR5: located in, ISS
